Organism: Gallus gallus
Source: Gene Ontology annotations
Aspect: biological process
Evidence codes: IBA biological aspect of ancestor; IEA electronic annotation

Genes annotated directly (1):
- RUBCNL (rubicon like autophagy enhancer): involved in, IBA; IEA

GO term: autophagosome-endosome fusion
The process in which an autophagosome fuses with an endosome to create an intermediate autophagic organelle called amphisome.
Identifier: GO:0061910
Parent terms: is a vesicle fusion; part of macroautophagy
